neuronal intranuclear inclusion disease
Xenopus laevis, Alliance of Genome Resources disease annotations

A neurodegenerative disease that is characterized by a wide range of clinical manifestations, including pyramidal and extrapyramidal symptoms, cerebellar ataxia, cognitive decline and dementia, peripheral neuropathy, and autonomic dysfunction, and that has material basis in heterozygous repeat expansion (CGG) in the 5-prime untranslated region of the NOTCH2NLC gene on chromosome 1q21.

Identifier: DOID:0081294
Synonyms: NIID
Parent terms: is a autosomal dominant disease; is a neurodegenerative disease
Evidence codes: IEA electronic annotation

Associated genes (2):
- optn.L (optineurin L homeolog): marker via orthology, IEA based on OPTN (Hsa)
- optn.S (optineurin S homeolog): marker via orthology, IEA based on OPTN (Hsa)
